thromboxane receptor activity
Xenopus tropicalis, Gene Ontology annotations

Combining with a thromboxane (TXA) to initiate a change in cell activity.

Identifier: GO:0004960
Synonyms: TXA receptor activity
Parent terms: is a prostanoid receptor activity
Child terms with annotated genes: thromboxane A2 receptor activity (1)
Aspect: molecular function
Evidence codes: IEA electronic annotation

Genes annotated directly (2):
- ptger1 (prostaglandin E receptor 1): enables, IEA
- tbxa2r (thromboxane A2 receptor): enables, IEA
